Organism: Drosophila melanogaster
Source: FlyBase gene groups

Members (3):
- Dcr-2 (Dicer-2)
- drosha (drosha)
- Dcr-1 (Dicer-1)

Gene group: Ribonucleases iii (RNASE-III)
Identifier: FBgg0001473
Parent terms: subgroup of Rna endonucleases (ERNASE)
